Disease: supravalvular aortic stenosis
Species: Caenorhabditis elegans
Database: Alliance of Genome Resources disease annotations
Description: An aortic valve stenosis that is characterized by a narrowing of the section of the aorta just above the valve that connects the aorta to the heart.
Identifier: DOID:1929
Synonyms: aortic supravalvular stenoses; supravalvar aortic stenosis; supra-valvular aortic stenosis; SVAS
Parent terms: is a aortic valve stenosis
Child terms with annotated genes: Williams-Beuren syndrome (13)
Evidence codes: IEA electronic annotation

Associated genes (1):
- csq-1 (Calsequestrin): marker via orthology, IEA based on Casq2 (Rno)

Further genes annotated to more specific terms (13):
dnj-18, dlg-1, rfc-2, nsun-1, nsun-5, cfz-2, src-2, F44B9.8, src-1, W09G3.7, C27F2.4, drr-2, mom-5
